microRNA set: GTPase complex (GO:1905360)
Species: Homo sapiens
Database: miEAA, GO Annotations indirect mature

microRNAs (47):
hsa-miR-23b-3p, hsa-miR-1908-3p, hsa-miR-466, hsa-miR-1268a, hsa-miR-654-5p, hsa-miR-216a-3p, hsa-miR-4731-3p, hsa-miR-585-3p, hsa-miR-3681-3p, hsa-miR-128-3p, hsa-miR-27a-3p, hsa-miR-1178-3p, hsa-miR-5571-5p, hsa-miR-615-3p, hsa-miR-6715a-3p, hsa-miR-3157-5p, hsa-miR-139-5p, hsa-miR-6791-5p, hsa-miR-548an, hsa-miR-5011-5p, hsa-miR-4789-3p, hsa-miR-663a, hsa-miR-433-5p, hsa-miR-124-3p, hsa-let-7b-5p,
hsa-miR-3613-3p, hsa-miR-4691-3p, hsa-miR-143-3p, hsa-miR-181d-5p, hsa-miR-4467, hsa-miR-181a-5p, hsa-miR-541-3p, hsa-miR-27b-3p, hsa-miR-4789-5p, hsa-miR-4292, hsa-miR-1268b, hsa-miR-5089-3p, hsa-miR-1199-3p, hsa-miR-4801, hsa-miR-6770-3p, hsa-miR-196b-3p, hsa-miR-4632-3p, hsa-miR-146a-5p, hsa-miR-4643, hsa-miR-6786-5p, hsa-miR-4325, hsa-let-7a-5p
